# TGIF2 (TGFB induced factor homeobox 2)

Organism: Homo sapiens
Source: ChEA3 tissue library, pancreas
Content: genes co-expressed with the factor in samples of this tissue

Co-expressed genes (300):
CBX2, MEX3A, KDM5B, TEAD2, IGF2BP1, COL4A6, LIN28B, SSC4D, DBN1, SMO, COL26A1, COL4A5, FRAS1, AMOT, NIPSNAP1, PLEKHA8, PRTG, LYPD6, PCDHB2, FBN3, SINHCAF, HEPH, TYRO3, TRIM24, HIC2,
ARID3B, TSPAN6, CLDN19, PURG, SPMIP5, PARD6G, PBX2, KDM1A, SBK1, HMGA2, MACROH2A2, E2F5, MARCKSL1, RCC2, SOX11, ZNF286A, CDK2, LAMA1, CTPS2, QPRT, NLGN4X, CAVIN4, GAL3ST3, GLDC, CLDN6,
AC104131.1, FZD7, FBLN1, EFNA4, TUBB4A, NR6A1, IGLON5, LYPD6B, ZNF738, LRRN1, NREP, IGSF3, APOE, FOXA1, MSANTD3-TMEFF1, FZD2, GPR161, EPHA6, SALL4, DPY19L3, EPHB4, FREM2, PCDHGB4, PLCD1, MFAP2,
PAPSS1, ADGRA3, TET1, TCF3, MDK, C5, IGDCC4, PTPRG, LIN28A, TRIM71, SERINC5, ADH5, CDH2, STK26, RP11-350D17.3, ZMYM3, ADAMTS16, NT5DC2, ADAMTS7, CDK16, CCNJ, TMSB15A, PANK1, FGFR2, ADAMTS19,
KDM6A, SERPINH1, PLS3, DNMT3B, MTTP, F2, ACSS3, PLCG1, SMIM10L2A, LLGL1, GATA4, NONO, SCUBE3, PLPPR3, RCN2, AMHR2, ARID3A, LDHB, BIN1, IL17RD, SORD, VWCE, UBTD2, IDH1, GYG2,
WWC2, CADM4, PDIA5, GTF2IP4, ADGRL3, SLC7A3, PLA2G12B, ART5, CPXM1, HTR1E, CPN1, MYCN, LAMB1, LAPTM4B, SLC2A3, TUBA5P, FIGNL2, ACVR2B, CD276, FZD5, RAB34, ZNF532, ZBTB39, RNASEH1P1, SLC2A14,
ATP11C, CDH6, HYAL2, DIPK2A, CBS, ZNF74, CKAP4, CNN2, SMARCD1, GATA6, CIB2, FGD6, RCOR2, SP8, IGF2BP2, CABLES2, IGDCC3, VANGL1, ISX, CDX2, IPO5P1, FLRT3, GUCA1A, RHOU, GPX8,
ACTG1, CCNJL, DDAH2, TBC1D16, EXOC7, CTB-50L17.10, TCF7L1, TNFRSF10B, ELAVL1, TMEM98, TMTC4, TMEFF1, CEBPA, CTD-2005D20.1, AK4, KLHL23, FGD1, MEST, NXPH2, NDST1, GPC2, YPEL4, SMTNL2, ZNF740, ZBED4,
SOX4, L1TD1, FREM1, TMSB10, HYCC1, AASS, ZNF48, EMID1, SMARCC1, MSH6, AMMECR1, AGO1, DUSP9, CTD-2342I9.1, OTX2, GUCY1A2, VEZT, UGT3A1, BDH2, LRP6, SLC16A1, KEL, NINL, CTXN1, SMIM10L2B,
XXYLT1, SHF, PLEKHG4B, AJUBA, SVOPL, TMEM221, PACC1, PTN, TMEM35A, NLRP2, TET3, RTN4R, TUBB2B, SAE1, CAMKK2, ENC1, SKP2, TLN2, ROR2, ANOS1, SEPTIN8, MYCL, CENPV, KIAA1191, C20orf96,
PRKCI, B3GALT1, UBQLN4, GPC3, CRACD, ARL5B, LHFPL1, DUSP5, NLN, ZFP42, TUBB3, STMN1, QARS, MEGF10, HMGN1, NHSL1, SPINDOC, PABPC4L, HNRNPA0, E2F3, FGFR4, RNASEH1P2, CUX2, BCL7A, APOA1,
TLE1P1, HOMER3, AKR1D1, CTBP2, PRICKLE1, KLHL13, B4GALNT4, TUBB, VN1R81P, PHGDH, UNC93A, GTF3C2, HABP2, TMEM178A, PTPN5, TMEM200B, MVB12B, ZNF764, JAG1, ABCC6P1, ADGRL2, AHCY, FOXO3B, HNRNPA1, RBBP4
